GO term: neutrophil-mediated killing of bacterium
Species: Rattus norvegicus
Database: Gene Ontology annotations
Description: The directed killing of a bacterium by a neutrophil.
Identifier: GO:0070944
Synonyms: neutrophil mediated killing of bacterium
Parent terms: is a neutrophil-mediated killing of symbiont cell; part of defense response to bacterium
Child terms with annotated genes: neutrophil-mediated killing of gram-negative bacterium (5); neutrophil-mediated killing of gram-positive bacterium (3)
Aspect: biological process
Evidence codes: IEA electronic annotation; ISO sequence orthology

Genes annotated directly (5):
- Elane (elastase, neutrophil expressed): involved in, IEA; ISO
- Mpo (myeloperoxidase): involved in, IEA; ISO
- Myd88 (MYD88, innate immune signal transduction adaptor): acts upstream of or within, ISO
- Pcyox1l (prenylcysteine oxidase 1 like): involved in, ISO
- Scnn1b (sodium channel epithelial 1 subunit beta): acts upstream of or within, ISO

Further genes annotated to more specific terms (7):
Ctsg, Dao, Ncf1, Nlrp6, Trem1, Trem3, Tusc2
